Copper-Overload Cirrhosis
Homo sapiens, Comparative Toxicogenomics Database

Identifier: MESH:C566858

Marker or mechanism genes (11):
- SMAD2 (SMAD family member 2): PMID 22879914
- HGF (hepatocyte growth factor): PMID 22879914
- TGFB1 (transforming growth factor beta 1): PMID 22879914
- KRT19 (keratin 19): PMID 22879914
- COMMD1 (copper metabolism domain containing 1): PMID 22879914
- STAT3 (signal transducer and activator of transcription 3): PMID 22879914
- MET (MET proto-oncogene, receptor tyrosine kinase): PMID 22879914
- MKI67 (marker of proliferation Ki-67): PMID 22879914
- ACTA2 (actin alpha 2, smooth muscle): PMID 22879914
- CASP3 (caspase 3): PMID 22879914
- KRT7 (keratin 7): PMID 22879914
